PD091500
Homo sapiens, Probes & Drugs

Targets (4):
- CHRNA3 (cholinergic receptor nicotinic alpha 3 subunit): cellular pActivity 5.6
- CHRNA4 (cholinergic receptor nicotinic alpha 4 subunit): cellular pActivity 7.81
- CHRNB2 (cholinergic receptor nicotinic beta 2 subunit): cellular pActivity 7.81
- CHRNB4 (cholinergic receptor nicotinic beta 4 subunit): cellular pActivity 5.6
